Sirt6 (sirtuin 6) (part 2 of 2)
Mus musculus, TFLink, small- and large-scale evidence

Targets, continued:
Mrpl15, Mrpl19, Mrpl20, Mrpl21, Mrpl27, Mrpl32, Mrpl33, Mrpl37, Mrpl39, Mrpl40, Mrpl41, Mrpl46, Mrpl47, Mrpl48, Mrpl52, Mrpl53, Mrpl55, Mrpl58, Mrps10, Mrps11, Mrps12, Mrps15, Mrps17, Mrps18b, Mrps18c,
Mrps22, Mrps23, Mrps24, Mrps26, Mrps27, Mrps5, Mrps7, Mrrf, Mrtfa, Mrtfb, Msantd3, Msh2, Msh3, Msh4, Msi2, Msl1, Msmo1, Msrb1, Msrb2, Mta1, Mta2, Mtarc2, Mtbp, Mtch1, Mtcl1,
Mtdh, Mtf1, Mtfmt, Mtfp1, Mtfr1, Mtfr1l, Mtg1, Mtg2, Mthfr, Mthfsd, Mtif3, Mtmr10, Mtmr11, Mtmr12, Mtmr2, Mtmr4, Mtmr9, Mtnap1, Mto1, Mtor, Mtrex, Mtrf1l, Mtrr, Mtss1, Mtss2,
Mttp, Mturn, Mtx1, Mtx3, Mus81, Mutyh, Mxd3, Mxi1, Myc, Mycl, Myd88, Mydgf, Myef2, Myg1, Myh10, Myl12a, Myl4, Myl6, Mynn, Myo18a, Myo1c, Myo5a, Myo5b, Myo6, Myo9b,
Myof, Myorg, Mypop, Myrf, Mysm1, Mzf1, Mzt2, N4bp2, N4bp2l1, N4bp3, Naa12, Naa15, Naa30, Naa35, Naa38, Naa60, Nab2, Nabp1, Nabp2, Nadk, Nadk2, Naf1, Nagk, Nagpa, Nalf2,
Nampt, Nanos1, Nans, Nap1l4, Napepld, Napg, Nat10, Nat8f1, Nat9, Nav2, Naxd, Nbea, Nbeal1, Nbr1, Ncapd2, Ncapg, Ncaph, Ncbp1, Nck1, Nckap5l, Ncln, Ncoa2, Ncoa4, Ncoa5, Ncoa7,
Ncs1, Ncstn, Ndel1, Ndfip2, Ndrg1, Ndrg3, Ndrg4, Ndufa12, Ndufa13, Ndufa3, Ndufa5, Ndufa7, Ndufa9, Ndufab1, Ndufaf1, Ndufaf2, Ndufaf5, Ndufaf6, Ndufaf7, Ndufaf8, Ndufb5, Ndufb8, Ndufb9, Ndufc1, Ndufs1,
Ndufs2, Ndufs3, Ndufs7, Ndufs8, Ndufv2, Ndufv3, Necab2, Nectin3, Nedd8, Nefh, Nefl, Neil1, Neil3, Nek1, Nek2, Nek3, Nek7, Nek8, Nelfb, Nelfe, Nell2, Nemp1, Nemp2, Nes, Neu1,
Neurl1a, Neurl1b, Neurl2, Neurl4, Nf1, Nf2, Nfat5, Nfatc4, Nfe2l1, Nfe2l2, Nfia, Nfib, Nfic, Nfil3, Nfkb2, Nfkbib, Nfkbil1, Nfkbiz, Nfs1, Nfu1, Nfxl1, Nfya, Nfyb, Ngdn, Nhlrc2,
Nhlrc3, Nhs, Niban1, Niban2, Niban3, Nicn1, Nif3l1, Nifk, Nim1k, Nin, Ninj1, Nip7, Nipa2, Nipbl, Nipsnap3b, Nisch, Nit1, Nkain4, Nkd2, Nkiras2, Nktr, Nle1, Nlgn2, Nlk, Nln,
Nmbr, Nme2, Nme4, Nme6, Nme7, Nmnat1, Nmrk1, Nmt1, Noa1, Noc3l, Noc4l, Nol12, Nol4l, Nol8, Nop14, Nop2, Nop53, Nop56, Nos1ap, Nosip, Notum, Noxo1, Npas2, Npat, Npc1,
Npc2, Npdc1, Npepl1, Npepps, Nphp4, Npnt, Nppc, Nprl2, Nptn, Nptx1, Nr1h2, Nr1h3, Nr2c1, Nr2c2, Nr2f6, Nr3c2, Nr4a2, Nr4a3, Nr5a2, Nr6a1, Nradd, Nrarp, Nras, Nrbf2, Nrbp1,
Nrdc, Nrep, Nrf1, Nrg2, Nrg4, Nrm, Nrp2, Nrxn2, Nsa2, Nsd2, Nsd3, Nsl1, Nsmce2, Nsmce4a, Nsrp1, Nsun2, Nsun3, Nsun4, Nsun5, Nsun6, Nt5c, Nt5c2, Nt5c3b, Nt5m, Ntan1,
Nthl1, Ntm, Ntmt1, Nubp1, Nubp2, Nubpl, Nucks1, Nucleolin, Nudcd1, Nudcd2, Nudt1, Nudt14, Nudt16, Nudt17, Nudt18, Nudt19, Nudt2, Nudt21, Nudt22, Nudt3, Nudt9, Nufip1, Nufip2, Numa1, Nup133,
Nup188, Nup205, Nup214, Nup35, Nup37, Nup42, Nup54, Nup58, Nup88, Nusap1, Nvl, Nxf1, Nxpe3, Nxph3, Nyap1, Oard1, Oaz1, Obsl1, Ocel1, Ociad1, Ocln, Odad4, Odc1, Odf2, Odf2l,
Odr4, Ofd1, Ogfod1, Ogfod3, Ogfr, Ogg1, Oip5, Ola1, Opa3, Orai2, Orc1, Orc2, Orc4, Orc5, Orc6, Ormdl1, Ormdl2, Osbpl1a, Osbpl3, Osbpl9, Oscp1, Osgin2, Osmr, Ost4, Ostf1,
Ostm1, Otub1, Otub2, Otulinl, Ovca2, Ovol2, Oxr1, Oxsr1, P2rx2, P2rx3, P3h1, P4ha1, P4ha2, P4hb, P4htm, Pabir2, Pabpc4, Pabpn1, Pacrg, Pacrgl, Pacs2, Pacsin3, Paf1, Pafah1b1, Pafah1b2,
Pafah1b3, Pag1, Pagr1a, Paip2, Pak6, Pakap, Palb2, Palm3, Pals1, Pals2, Pan2, Pan3, Pank1, Pank2, Panx1, Paox, Papola, Paqr4, Pard3, Pard6a, Pard6b, Parg, Park7, Parp3, Parp6,
Parp9, Parpbp, Pask, Pate2, Patj, Patl1, Patz1, Paxbp1, Paxip1, Paxx, Pbk, Pbld1, Pbld2, Pbx2, Pbx3, Pcbd2, Pcbp1, Pcbp3, Pcbp4, Pccb, Pcdh17, Pcdhga9, Pced1a, Pcgf1, Pcgf2,
Pcif1, Pcmt1, Pcmtd1, Pcmtd2, Pcna, Pcnx3, Pcsk4, Pcsk7, Pcyox1, Pcyt1a, Pcyt2, Pdap1, Pdcd10, Pdcd11, Pdcd2, Pdcd2l, Pdcd5, Pdcd6, Pdcd7, Pdcl, Pdcl3, Pde10a, Pde1b, Pde5a, Pde7a,
Pde8a, Pde8b, Pdgfa, Pdgfc, Pdhb, Pdhx, Pdia3, Pdia6, Pdik1l, Pdk1, Pdk2, Pdlim7, Pdp1, Pdp2, Pdpk1, Pdpr, Pdrg1, Pds5a, Pds5b, Pdss1, Pdss2, Pdxdc1, Pdxp, Pdzd11, Pdzd2,
Pdzd8, Peak1, Pecr, Peds1, Peli1, Pemt, Pex1, Pex11b, Pex12, Pex13, Pex16, Pex19, Pex3, Pex5, Pex6, Pex7, Pfdn1, Pfdn2, Pfdn4, Pfdn5, Pfdn6, Pfkfb1, Pfkfb2, Pfkfb3, Pfn1,
Pfn2, Pgap2, Pgap3, Pgbd1, Pgd, Pgls, Pgm2l1, Pgm3, Pgpep1, Pgrmc2, Phb1, Phb2, Phc2, Pheta1, Phf1, Phf10, Phf13, Phf14, Phf2, Phf23, Phf5a, Phf7, Phf8, Phip, Phkb,
Phlda3, Phldb2, Phlpp2, Phospho1, Phtf1, Phtf2, Phyhipl, Phykpl, Pi4k2a, Pi4ka, Pi4kb, Pias1, Pias2, Pias3, Pibf1, Pick1, Pid1, Pidd1, Pierce2, Piezo2, Pigb, Pigc, Pigf, Pign, Pigo,
Pigp, Pigq, Pigv, Pigw, Pigx, Pigyl, Pih1d1, Pih1d2, Pik3ap1, Pik3c2a, Pik3ip1, Pik3r2, Pik3r3, Pik3r4, Pikfyve, Pim2, Pim3, Pimreg, Pin4, Pinlyp, Pinx1, Pip4k2b, Pip4p1, Pip5k1b, Pisd,
Pithd1, Pitpnb, Pitpnm2, Pitx3, Pja2, Pkd1, Pkd2, Pkdcc, Pkig, Pkn1, Pkn2, Pkn3, Pkp4, Plaa, Plag1, Plagl2, Plaur, Plbd1, Plcb3, Plcb4, Plcd1, Plcd3, Plcg1, Plcxd2, Pld2,
Pld3, Plec, Plek2, Plekha1, Plekha2, Plekha4, Plekha7, Plekhb2, Plekhf1, Plekhf2, Plekhg2, Plekhg3, Plekhg5, Plekhh3, Plin2, Plk1, Plk4, Pllp, Plod1, Plod3, Plp2, Plpp1, Plpp5, Plppr1, Plppr2,
Plscr3, Pltp, Plxdc1, Plxnb1, Plxnc1, Pm20d2, Pmm2, Pmp22, Pmpca, Pmpcb, Pms1, Pnisr, Pnkd, Pnkp, Pnma1, Pnma2, Pno1, Pnpla7, Pnpo, Pnrc1, Poc1a, Pofut1, Poglut1, Pogz, Pola2,
Pold3, Poldip2, Pole3, Pole4, Polh, Polk, Polr1a, Polr1c, Polr1e, Polr1g, Polr1h, Polr1has, Polr2a, Polr2b, Polr2h, Polr2i, Polr2l, Polr3b, Polr3c, Polr3d, Polr3g, Polr3k, Pomgnt1, Pomt1, Pomt2,
Pop1, Pop7, Pot1a, Pou2f1, Pou5f1, Ppara, Ppat, Ppcs, Ppfia1, Ppfibp1, Ppia, Ppib, Ppid, Ppie, Ppig, Ppih, Ppil1, Ppil3, Ppil6, Ppip5k1, Ppip5k2, Ppm1a, Ppm1d, Ppm1e, Ppm1f,
Ppm1g, Ppm1l, Ppm1m, Ppm1n, Ppme1, Ppox, Ppp1cb, Ppp1cc, Ppp1r11, Ppp1r12a, Ppp1r12b, Ppp1r12c, Ppp1r13b, Ppp1r13l, Ppp1r14a, Ppp1r14b, Ppp1r15a, Ppp1r18, Ppp1r2, Ppp1r26, Ppp1r35, Ppp1r3d, Ppp1r3e, Ppp1r9a, Ppp2r2d,
Ppp2r3d, Ppp2r5a, Ppp2r5b, Ppp2r5c, Ppp2r5e, Ppp3ca, Ppp3cc, Ppp3r1, Ppp4c, Ppp4r3b, Ppp5c, Ppp6r1, Pprc1, Ppt1, Ppwd1, Prag1, Prcp, Prdm1, Prdm15, Prdm16, Prdm4, Prdm9, Prdx1, Prdx2, Prdx5,
Prdx6, Preb, Prelid1, Prex1, Prim2, Prima1, Primpol, Prkaa1, Prkaa2, Prkab1, Prkaca, Prkacb, Prkag2, Prkar1a, Prkar1b, Prkar2a, Prkar2b, Prkca, Prkcb, Prkce, Prkcg, Prkch, Prkcz, Prkd3, Prkdc,
Prkn, Prkrip1, Prmt2, Prob1, Prodh, Prorsd1, Proser1, Proser3, Prpf3, Prpf31, Prpf38a, Prpf4, Prpf40a, Prpf40b, Prpf6, Prpsap1, Prr12, Prr13, Prr3, Prr36, Prr7, Prrc2a, Prrg2, Prrg4, Prrt2,
Prss16, Prss36, Psd3, Psen1, Psenen, Psip1, Psma1, Psma2, Psma4, Psmb2, Psmb3, Psmb4, Psmb6, Psmc1, Psmc2, Psmc3, Psmc3ip, Psmc5, Psmd1, Psmd11, Psmd13, Psmd9, Psme2, Psme3, Psme4,
Psmg1, Psmg3, Psph, Psrc1, Pstpip1, Ptbp2, Ptbp3, Ptcd2, Ptcd3, Ptch2, Ptdss2, Ptges2, Ptges3, Ptges3l, Ptk2, Ptk2b, Ptms, Ptov1, Ptp4a1, Ptp4a3, Ptpn1, Ptpn11, Ptpn12, Ptpn13, Ptpn2,
Ptpn23, Ptpn3, Ptpn4, Ptpn5, Ptpra, Ptprg, Ptprk, Ptpru, Ptrh2, Pts, Pttg1, Pttg1ip, Pum1, Pum2, Pum3, Pura, Purb, Purg, Pus10, Pus7l, Pusl1, Pvr, Pwp1, Pwwp2a, Pwwp2b,
Pxdn, Pxmp2, Pxmp4, Pxn, Pxylp1, Pygo1, Pygo2, Pym1, Pyroxd1, Qdpr, Qki, Qpctl, Qrich1, Qrsl1, Qsox1, Qtman, Qtrt2, R3hcc1, R3hdm4, Rab10, Rab11a, Rab11b, Rab11fip2, Rab11fip3, Rab12,
Rab13, Rab14, Rab1a, Rab21, Rab22a, Rab23, Rab24, Rab26, Rab28, Rab29, Rab2b, Rab30, Rab33b, Rab34, Rab35, Rab36, Rab3a, Rab40b, Rab40c, Rab4b, Rab5a, Rab5if, Rab8a, Rabep1, Rabep2,
Rabgap1, Rabggta, Rabggtb, Rabl2, Rad1, Rad23b, Rad51, Rad51c, Rad52, Rad54l, Rad9b, Raf1, Rai1, Rai14, Rala, Ralgapa2, Ralgps1, Ralgps2, Raly, Ramac, Ramacl, Ranbp1, Ranbp10, Ranbp17, Ranbp2,
Ranbp6, Rap2a, Rapgef2, Rapgef3, Rapgef6, Rara, Rarg, Rars1, Rars2, Rasa1, Rasa3, Rasal2, Rasgef1b, Rasgrp2, Rasl10a, Rasl11a, Rasl11b, Rassf1, Rassf5, Rassf7, Raver2, Rb1cc1, Rbbp4, Rbbp5, Rbbp6,
Rbis, Rbks, Rbl1, Rbm10, Rbm14, Rbm15, Rbm15b, Rbm18, Rbm20, Rbm25, Rbm3, Rbm33, Rbm34, Rbm38, Rbm42, Rbm48, Rbm5, Rbm6, Rbm7, Rbm8a, Rbms1, Rbpj, Rbpms2, Rbsn, Rbx1,
Rcbtb1, Rcc1, Rce1, Rchy1, Rcor1, Rcor2, Rcor3, Rcsd1, Rdh10, Rdh12, Rdh13, Rdh5, Recql, Recql5, Reep3, Rela, Relb, Relch, Rell2, Relt, Rer1, Rere, Rest, Retreg2, Retreg3,
Retsat, Rev1, Rev3l, Rex1bd, Rexo5, Rfc4, Rffl, Rfk, Rfng, Rfx1, Rfx3, Rfx5, Rfx7, Rfxank, Rfxap, Rgl1, Rgl2, Rgp1, Rgs17, Rgs19, Rgs20, Rgs9bp, Rhbdd3, Rhbdf1, Rhebl1,
Rhno1, Rhoa, Rhob, Rhobtb1, Rhoc, Rhog, Rhoq, Rhot2, Rhou, Ribc1, Ric1, Ric8a, Ric8b, Rictor, Rida, Rilpl1, Rimkla, Rimklb, Rims2, Ring1, Riok2, Riox2, Ripk1, Ripply2, Rita1,
Rmdn3, Rmnd1, Rmnd5a, Rmnd5b, Rnase4, Rnaseh2a, Rnaseh2b, Rnaseh2c, Rnasek, Rnd2, Rnf10, Rnf111, Rnf115, Rnf121, Rnf123, Rnf128, Rnf135, Rnf138, Rnf141, Rnf144b, Rnf145, Rnf146, Rnf157, Rnf166, Rnf167,
Rnf169, Rnf170, Rnf181, Rnf185, Rnf187, Rnf19a, Rnf19b, Rnf20, Rnf214, Rnf215, Rnf216, Rnf217, Rnf220, Rnf25, Rnf26, Rnf31, Rnf34, Rnf38, Rnf40, Rnf41, Rnf44, Rnf5, Rnf8, Rnft1, Rnft2,
Rnh1, Rnpc3, Rnpepl1, Rnps1, Ro60, Rock1, Rom1, Romo1, Ror2, Rora, Rpa3, Rpain, Rpap2, Rpf1, Rpgrip1l, Rpia, Rpl10, Rpl10a, Rpl11, Rpl13a, Rpl15, Rpl18, Rpl18a, Rpl21, Rpl22,
Rpl22l1, Rpl23a, Rpl24, Rpl26, Rpl27, Rpl29, Rpl3, Rpl30, Rpl31, Rpl35, Rpl35a, Rpl36a, Rpl4, Rpl5, Rpl6, Rpl7, Rpl9, Rpn2, Rpp21, Rpp40, Rprd2, Rps13, Rps15a, Rps18, Rps19,
Rps2, Rps20, Rps21, Rps23, Rps25, Rps27, Rps27a, Rps27l, Rps28, Rps6ka1, Rps6ka5, Rps6ka6, Rps6kb1, Rps6kb2, Rps7, Rps9, Rpsa, Rptor, Rpusd1, Rpusd3, Rpusd4, Rragb, Rragc, Rragd, Rreb1,
Rrm2, Rrp7a, Rrp8, Rsl1, Rsl1d1, Rsl24d1, Rsrc1, Rsrc2, Rtel1, Rtf1, Rtkn2, Rtn2, Rtn4, Rtn4rl2, Rubcn, Rufy1, Rufy2, Rufy3, Rundc1, Runx1t1, Runx2, Rusc1, Rusc2, Rusf1, Ruvbl1,
Ruvbl2, Rwdd2a, Rwdd2b, Rwdd4a, Rxra, Rxrb, Rxylt1, Rybp, S100pbp, Saal1, Sack1b, Sacm1l, Safb, Safb2, Sall3, Samd1, Samd10, Samd12, Samd15, Samd4, Samd5, Samd8, Samhd1, Samm50, Sap30bp,
Sap30l, Sar1b, Sars1, Sars2, Sart3, Sass6, Satb1, Satb2, Sav1, Saxo2, Sbf2, Sbk1, Sbno1, Scaf1, Scaf11, Scaf4, Scaf8, Scamp2, Scamp3, Scamp4, Scand1, Scarb1, Scarb2, Scd2, Sclt1,
Scly, Scmh1, Scn8a, Scnm1, Sco1, Sco2, Scrn3, Scrt1, Scyl2, Sdc1, Sdc3, Sdccag8, Sde2, Sdf2, Sdf4, Sdhaf2, Sdk2, Sec11c, Sec14l1, Sec14l2, Sec24a, Sec31a, Sec61a1, Sec61a2, Sec61b,
Sec61g, Secisbp2, Seh1l, Sel1l, Selenof, Selenoh, Selenok, Sema3f, Sema4b, Sema4c, Sema5b, Sema6c, Senp1, Senp5, Senp6, Senp7, Senp8, Sepsecs, Septin10, Septin11, Septin2, Septin7, Septin9, Sergef, Serinc1,
Serinc2, Serinc4, Serinc5, Serp2, Serpinb6a, Serpini1, Sertad1, Sertad3, Sesn1, Setbp1, Setd1b, Setd3, Setd5, Setd6, Setdb2, Setx, Sez6l2, Sf1, Sf3b3, Sfmbt1, Sfr1, Sfrp4, Sfswap, Sfxn2, Sfxn5,
Sgk1, Sgms1, Sgo1, Sgpl1, Sgsm1, Sgta, Sgtb, Sh2b3, Sh3bp1, Sh3bp5, Sh3bp5l, Sh3gl1, Sh3gl2, Sh3gl3, Sh3yl1, Shank3, Sharpin, Shb, Shc1, Shc2, Shcbp1l, Shf, Shfl, Shisa2, Shisa5,
Shisa6, Shisa7, Shisal2b, Shkbp1, Shld2, Shmt1, Shoc2, Shpk, Shroom2, Shroom3, Siah1a, Sidt2, Sigmar1, Sik3, Sike1, Sin3a, Sir2l1, Sirpa, Sirt1, Sirt2, Sirt3, Sirt4, Sirt6, Sirt7, Six1,
Six5, Skap2, Skic2, Skic3, Skp2, Slain1, Slbp, Slc12a6, Slc12a9, Slc15a1, Slc15a4, Slc16a1, Slc16a12, Slc16a3, Slc16a6, Slc19a1, Slc19a2, Slc1a1, Slc1a3, Slc20a1, Slc20a2, Slc22a21, Slc24a2, Slc25a1, Slc25a10,
Slc25a11, Slc25a12, Slc25a15, Slc25a17, Slc25a19, Slc25a23, Slc25a25, Slc25a26, Slc25a27, Slc25a28, Slc25a32, Slc25a35, Slc25a36, Slc25a38, Slc25a4, Slc25a40, Slc25a44, Slc25a51, Slc26a11, Slc26a2, Slc26a8, Slc27a2, Slc27a3, Slc29a1, Slc2a1,
Slc2a13, Slc30a1, Slc31a1, Slc33a1, Slc35a1, Slc35a2, Slc35a3, Slc35a4, Slc35a5, Slc35d1, Slc35e1, Slc35e2, Slc35f6, Slc35h1, Slc37a3, Slc37a4, Slc38a1, Slc38a12, Slc38a6, Slc39a11, Slc39a6, Slc39a7, Slc3a2, Slc41a1, Slc41a2,
Slc43a2, Slc44a1, Slc45a4, Slc46a1, Slc49a4, Slc4a11, Slc4a2, Slc4a8, Slc52a2, Slc5a6, Slc60a2a, Slc66a1, Slc66a2, Slc66a3, Slc68a2, Slc6a9, Slc72a1, Slc75a1, Slc7a3, Slc7a7, Slc8b1, Slc9a1, Slc9a5, Slc9a8, Slc9d1,
Slco4a1, Slco4c1, Slf2, Slirp, Slit3, Slmap, Sltm, Slx1b, Slx4, Slx4ip, Slx9, Smad2, Smad3, Smad4, Smad6, Smad7, Smagp, Smarca4, Smarca5, Smarcad1, Smarcc1, Smarcc2, Smarce1, Smc1a, Smc2,
Smc3, Smc4, Smc6, Smchd1, Smcr8, Smdt1, Smg5, Smg7, Smg9, Smim10l1, Smim13, Smim14, Smim33, Smim8, Smn1, Smndc1, Smox, Smpd2, Smpd3, Smpd4, Smtn, Smu1, Smurf2, Smyd4, Snai3,
Snap47, Snap91, Snapin, Sncaip, Snd1, Sned1, Snf8, Snhg16, Snrk, Snrnp35, Snrnp40, Snrnp70, Snrpa, Snrpb2, Snrpc, Snrpd3, Snrpe, Snupn, Snx1, Snx10, Snx15, Snx16, Snx17, Snx19, Snx21,
Snx24, Snx25, Snx29, Snx30, Snx33, Snx4, Snx5, Snx9, Sobp, Socs5, Sod2, Son, Sorcs1, Sorl1, Sort1, Sos1, Sos2, Sowahb, Sowahc, Sox12, Sox13, Sox8, Sp2, Sp3, Sp4,
Spaca9, Spag1, Spag4, Spag5, Spag7, Spart, Spast, Spata1, Spata13, Spata17, Spata2, Spata33, Spata6, Spc25, Spcs1, Spdl1, Spdye4b, Specc1, Speg, Spg11, Spg7, Sphk1, Sphk2, Spice1, Spin1,
Spindoc, Spink10, Spint1, Spns1, Spopl, Spout1, Sppl2b, Spred1, Spred3, Spring1, Spry2, Spryd7, Spsb1, Spsb3, Sptan1, Sptb, Sptbn1, Sptbn4, Sptlc2, Spty2d1, Sra1, Srcap, Srd5a1, Srd5a3, Srebf1,
Srebf2, Srek1ip1, Srgap2, Sri, Srm, Srp14, Srp72, Srpk1, Srpk2, Srpra, Srr, Srrm2, Srsf10, Srsf11, Srsf3, Srsf4, Srsf5, Srsf6, Srsf9, Ss18, Ssb, Ssbp1, Ssbp2, Ssbp3, Ssc4d,
Ssr4, Ssrp1, Ssu72, Ssx2ip, St13, St3gal4, St3gal5, St3gal6, St6gal1, St6galnac6, St8sia5, St8sia6, Stag1, Stag2, Stard10, Stard6, Stard7, Stard9, Stau2, Stc2, Stil, Stim1, Stim2, Stk10, Stk11,
Stk16, Stk24, Stk25, Stk36, Stk38, Stmn1, Stn1, Stoml2, Strada, Stradb, Strbp, Strip2, Strn3, Strn4, Stt3a, Stub1, Stx11, Stx12, Stx16, Stx4a, Stx5a, Stxbp2, Stxbp4, Stxbp5, Styx,
Styxl1, Sub1, Sucla2, Sugct, Sugp2, Sulf2, Sumo1, Sumo3, Sun1, Sun2, Supt20, Supt5, Supv3l1, Surf1, Surf2, Surf6, Susd4, Suv39h2, Svil, Swi5, Swt1, Syce2, Syde2, Syk, Sympk,
Syncrip, Syne3, Syne4, Syngr3, Syngr4, Synj1, Synj2bp, Sypl1, Sys1, Syt14, Szrd1, Szt2, Tab1, Tab2, Tab3, Tada2b, Tada3, Taf10, Taf15, Taf1a, Taf1b, Taf4, Taf4b, Taf5, Taf5l,
Taf6, Taf7, Taf8, Taf9, Tagln2, Tal1, Taldo1, Tanc1, Tango2, Taok1, Taok2, Taok3, Tapbp, Tapt1, Tarbp2, Tardbp, Tars2, Tas1r1, Tasp1, Tatdn3, Tax1bp1, Tax1bp3, Tbc1d10b, Tbc1d14, Tbc1d17,
Tbc1d19, Tbc1d2, Tbc1d20, Tbc1d22a, Tbc1d25, Tbc1d31, Tbc1d32, Tbc1d4, Tbc1d5, Tbc1d8, Tbc1d9, Tbcb, Tbcc, Tbccd1, Tbck, Tbkbp1, Tbl1x, Tbl1xr1, Tbl2, Tbpl1, Tbx20, Tbx3, Tcea1, Tceal7, Tceanc2,
Tcf12, Tcf24, Tcf25, Tcf7, Tcf7l2, Tcfl5, Tchp, Tcof1, Tcta, Tcte2, Tctn3, Tdg, Tdp1, Tdrd3, Tdrp, Tead2, Tead3, Tec, Tecpr1, Tecpr2, Tecr, Tedc1, Teddm2, Tef, Tefm,
Telo2, Ten1, Tenm3, Tenm4, Tent4a, Tent4b, Tepsin, Tert, Tesk1, Tesk2, Tet2, Tet3, Tex14, Tex15, Tex2, Tex264, Tex30, Tfap2c, Tfap4, Tfcp2, Tfdp2, Tfe3, Tfeb, Tfg, Tfip11,
Tfpt, Tfrc, Tgfa, Tgfb1, Tgfbr1, Tgfbr2, Tgfbrap1, Tgif1, Tgm1, Tha1, Thap1, Thap12, Thap2, Thap4, Thap7, Them6, Thoc1, Thoc7, Thra, Thrap3, Thrb, Thumpd2, Thumpd3, Thyn1, Tia1,
Tial1, Ticrr, Tigd5, Timm10, Timm10b, Timm17a, Timm17b, Timm21, Timm22, Timm23, Timm44, Timm50, Timmdc1, Timp2, Tiparp, Tiprl, Tirap, Tjp1, Tjp2, Tk2, Tkt, Tlcd1, Tlcd3a, Tlcd5, Tle1,
Tle3, Tle4, Tlk1, Tlk2, Tln1, Tlnrd1, Tm2d1, Tm6sf1, Tm7sf2, Tm7sf3, Tm9sf3, Tm9sf4, Tma7, Tmbim4, Tmbim6, Tmc5, Tmc6, Tmcc1, Tmcc2, Tmco1, Tmed1, Tmed2, Tmed3, Tmed5, Tmed7,
Tmem106b, Tmem107, Tmem109, Tmem116, Tmem120a, Tmem120b, Tmem121b, Tmem123, Tmem126a, Tmem126b, Tmem127, Tmem128, Tmem131, Tmem135, Tmem143, Tmem147, Tmem158, Tmem164, Tmem165, Tmem167b, Tmem168, Tmem169, Tmem170b, Tmem175, Tmem183a,
Tmem184b, Tmem185b, Tmem186, Tmem19, Tmem191, Tmem198b, Tmem208, Tmem214, Tmem217, Tmem219, Tmem221, Tmem222, Tmem223, Tmem229b, Tmem230, Tmem234, Tmem237, Tmem248, Tmem25, Tmem256, Tmem258, Tmem259, Tmem260, Tmem263, Tmem266,
Tmem39a, Tmem39b, Tmem42, Tmem43, Tmem44, Tmem51, Tmem53, Tmem59, Tmem60, Tmem62, Tmem63b, Tmem63c, Tmem64, Tmem65, Tmem68, Tmem69, Tmem79, Tmem80, Tmem87a, Tmem87b, Tmem8b, Tmem94, Tmem9b, Tmf1, Tmie,
Tmpo, Tmsb10, Tmtc1, Tmtc3, Tmub2, Tmx1, Tmx2, Tnfaip1, Tnfaip3, Tnfrsf11a, Tnfrsf9, Tnik, Tnip2, Tnk2, Tnks2, Tnpo1, Tnrc18, Tnrc6b, Tnrc6c, Tob1, Toe1, Tom1l2, Tomm22, Top1mt, Top2a,
Top2b, Topbp1, Tor1aip1, Tor1aip2, Tor1b, Tor2a, Tox4, Tpd52, Tpd52l2, Tpgs2, Tpi1, Tpm1, Tpm3, Tpm4, Tpmt, Tpr, Tpra1, Tprg1l, Tprkb, Tprn, Tpt1, Trabd, Traf2, Traf7, Trak2,
Tram2, Trappc1, Trappc11, Trappc13, Trappc2b, Trappc2l, Trappc6a, Trappc8, Trdmt1, Triap1, Trib3, Tril, Trim2, Trim23, Trim28, Trim32, Trim39, Trim41, Trim44, Trim46, Trim59, Trim6, Trim7, Trim8, Trim9,
Triobp, Trip10, Trip12, Trip13, Trip4, Triqk, Trmo, Trmt1, Trmt10a, Trmt10b, Trmt112, Trmt13, Trmt1l, Trmt2a, Trmt44, Trmt5, Trmt6, Trmt9b, Trnau1ap, Trnp1, Troap, Trp53bp1, Trp53bp2, Trp53i13, Trp53inp1,
Trp53inp2, Trp53rkb, Trpc4ap, Trpm3, Trpm8, Trps1, Trpt1, Trrap, Trub2, Tsacc, Tsc22d1, Tsc22d2, Tsen15, Tsen34, Tsen54, Tsfm, Tshz3, Tsku, Tsn, Tsnaxip1, Tspan12, Tspan14, Tspan15, Tspan31, Tspan4,
Tspan5, Tspan9, Tsr3, Tssk6, Tst, Tstd2, Tstd3, Ttbk2, Ttc12, Ttc13, Ttc14, Ttc16, Ttc17, Ttc19, Ttc27, Ttc28, Ttc3, Ttc33, Ttc39a, Ttc39b, Ttc39d, Ttc41, Ttc7, Ttf1, Ttk,
Ttl, Ttll5, Ttpal, Ttyh1, Tuba1b, Tuba4a, Tubb2b, Tubb5, Tubd1, Tube1, Tubg1, Tubgcp2, Tubgcp3, Tubgcp4, Tubgcp6, Tulp4, Tunar, Tusc3, Tut4, Txlna, Txn2, Txndc11, Txndc12, Txndc5, Txnip,
Txnl4a, Txnl4b, Txnrd2, Tyro3, Tyw1, Tyw5, Tzmp1, U2af1l4, Uap1l1, Uba1, Uba6, Ubald1, Ubap1, Ubap2, Ubb, Ubc, Ube2a, Ube2c, Ube2e2, Ube2e3, Ube2f, Ube2g2, Ube2i, Ube2j1, Ube2j2,
Ube2l6, Ube2n, Ube2q1, Ube2q2, Ube2r2, Ube3a, Ube3b, Ube4b, Ubfd1, Ubl3, Ubl5, Ubl7, Ubn2, Ubqln1, Ubqln4, Ubr4, Ubr5, Ubtd1, Ubtd2, Ubxn2a, Ubxn8, Uchl1, Uchl5, Uck1, Uckl1,
Ucp2, Ufd1, Ufsp1, Ufsp2, Ugdh, Uggt1, Uggt2, Ugp2, Uhmk1, Uhrf1, Ulk1, Ulk2, Umad1, Unc45a, Unc50, Unc79, Ung, Unk, Unkl, Upf2, Upp1, Uqcc2, Uqcr10, Uqcr11, Uqcrc2,
Uqcrq, Urb1, Urb2, Urm1, Urod, Uros, Usb1, Use1, Usf1, Usf2, Usf3, Usp1, Usp10, Usp13, Usp15, Usp2, Usp20, Usp21, Usp24, Usp27x, Usp29, Usp32, Usp33, Usp34, Usp35,
Usp37, Usp38, Usp39, Usp4, Usp40, Usp43, Usp45, Usp46, Usp48, Usp49, Usp5, Usp53, Uspl1, Utp14b, Utp20, Utp3, Utp4, Utp6, Uvrag, Uvssa, Uxt, Vamp2, Vamp4, Vangl1, Vangl2,
Vapa, Vars1, Vash2, Vav2, Vcan, Vdac2, Vegfb, Vezf1, Vezt, Vgll4, Vhl, Vim, Vipas39, Vipr1, Vkorc1, Vldlr, Vma12, Vma22, Vpreb1a, Vps13a, Vps13b, Vps16, Vps26b, Vps28, Vps29,
Vps35, Vps35l, Vps37c, Vps45, Vps4b, Vps51, Vps52, Vps53, Vps54, Vps72, Vps9d1, Vrk3, Vta1, Vti1b, Vwa2, Wac, Wars1, Wasf1, Wasf2, Washc1, Washc3, Washc5, Wasl, Wbp1, Wbp11,
Wbp4, Wdfy1, Wdfy3, Wdhd1, Wdpcp, Wdr1, Wdr11, Wdr12, Wdr13, Wdr19, Wdr24, Wdr25, Wdr26, Wdr31, Wdr37, Wdr4, Wdr45, Wdr45b, Wdr46, Wdr48, Wdr53, Wdr59, Wdr6, Wdr62, Wdr70,
Wdr73, Wdr75, Wdr76, Wdr77, Wdr81, Wdr89, Wdr90, Wdr91, Wdr93, Wdtc1, Wee1, Wfdc3, Whrn, Wipf1, Wipf2, Wipi2, Wiz, Wnk1, Wnt11, Wrap73, Wrn, Wsb1, Wscd1, Wtap, Wwp2,
Xab2, Xbp1, Xiap, Xkr6, Xndc1, Xntrpc, Xpc, Xpnpep3, Xpo1, Xpo5, Xpo6, Xpo7, Xrcc1, Xrcc3, Xrcc4, Xrcc6, Xrra1, Xtbd1, Xylt1, Yars1, Yars2, Yeats4, Yes1, Yif1b, Yipf1,
Yipf2, Yipf3, Yjefn3, Yju2, Yju2b, Ykt6, Yme1l1, Yod1, Ypel1, Ypel3, Ypel5, Yrdc, Ythdf1, Ythdf2, Ywhab, Ywhah, Ywhaz, Yy1, Zbed6, Zbtb14, Zbtb16, Zbtb17, Zbtb18, Zbtb2, Zbtb20,
Zbtb21, Zbtb22, Zbtb24, Zbtb26, Zbtb3, Zbtb33, Zbtb35, Zbtb37, Zbtb38, Zbtb4, Zbtb41, Zbtb43, Zbtb46, Zbtb47, Zbtb48, Zbtb49, Zbtb5, Zbtb6, Zbtb7a, Zbtb7b, Zbtb8os, Zc3h11a, Zc3h12a, Zc3h12c, Zc3h18,
Zc3h3, Zc3h6, Zc3h7a, Zc3hav1, Zcchc14, Zcchc17, Zcchc4, Zcchc8, Zcrb1, Zdhhc12, Zdhhc16, Zdhhc17, Zdhhc2, Zdhhc20, Zdhhc24, Zdhhc3, Zdhhc4, Zdhhc5, Zdhhc7, Zeb1, Zfand2b, Zfand3, Zfand4, Zfas1, Zfc3h1,
Zfhx2, Zfhx3, Zfp1, Zfp1006, Zfp101, Zfp109, Zfp11, Zfp110, Zfp119a, Zfp119b, Zfp128, Zfp13, Zfp142, Zfp143, Zfp146, Zfp169, Zfp182, Zfp184, Zfp189, Zfp207, Zfp213, Zfp217, Zfp219, Zfp236, Zfp248,
Zfp26, Zfp260, Zfp263, Zfp27, Zfp276, Zfp277, Zfp286, Zfp292, Zfp30, Zfp319, Zfp322a, Zfp326, Zfp335, Zfp341, Zfp346, Zfp354a, Zfp354b, Zfp354c, Zfp365, Zfp367, Zfp369, Zfp36l1, Zfp36l2, Zfp37, Zfp384,
Zfp397, Zfp407, Zfp410, Zfp414, Zfp423, Zfp426, Zfp446, Zfp451, Zfp454, Zfp459, Zfp473, Zfp507, Zfp511, Zfp512b, Zfp513, Zfp523, Zfp524, Zfp551, Zfp553, Zfp57, Zfp574, Zfp579, Zfp58, Zfp583, Zfp597,
Zfp60, Zfp61, Zfp617, Zfp62, Zfp628, Zfp629, Zfp639, Zfp64, Zfp644, Zfp646, Zfp65, Zfp661, Zfp664, Zfp668, Zfp672, Zfp687, Zfp688, Zfp689, Zfp69, Zfp691, Zfp696, Zfp697, Zfp707, Zfp708, Zfp709,
Zfp712, Zfp715, Zfp729a, Zfp738, Zfp740, Zfp763, Zfp768, Zfp771, Zfp777, Zfp784, Zfp787, Zfp800, Zfp810, Zfp819, Zfp82, Zfp825, Zfp839, Zfp850, Zfp865, Zfp866, Zfp871, Zfp874b, Zfp882, Zfp940, Zfp941,
Zfp942, Zfp943, Zfp960, Zfp961, Zfp963, Zfp994, Zfpl1, Zfpm1, Zfyve1, Zfyve19, Zfyve21, Zfyve9, Zgrf1, Zhx1, Zic3, Zkscan2, Zkscan3, Zkscan5, Zkscan8, Zmat3, Zmat5, Zmiz1, Zmiz2, Zmym1, Zmym2,
Zmym5, Zmym6, Zmynd11, Zmynd12, Zmynd19, Zmynd8, Znhit1, Znrd2, Znrf2, Zpbp2, Zpr1, Zranb1, Zranb2, Zranb3, Zrsr2, Zrsr2-ps1, Zscan2, Zscan20, Zscan21, Zscan29, Zswim3, Zswim5, Zswim7, Zswim9, Zwilch,
Zwint, Zyg11a, Zyx, Zzef1, Zzz3
